Set: PTPN18
Species: Homo sapiens
Database: Harmonizome dataset Pathway Commons Protein-Protein Interactions
Description: protein tyrosine phosphatase, non-receptor type 18 (brain-derived). The protein encoded by this gene is a member of the protein tyrosine phosphatase (PTP) family. PTPs are known to be signaling molecules that regulate a variety of cellular processes including cell growth, differentiation, the mitotic cycle, and oncogenic transformation. This PTP contains a PEST motif, which often serves as a protein-protein interaction domain, and may be related to protein intracellular half-live. This protein can differentially dephosphorylate autophosphorylated tyrosine kinases that are overexpressed in tumor tissues, and it appears to regulate HER2, a member of the epidermal growth factor receptor family of receptor tyrosine kinases. Two transcript variants encoding different isoforms have been found for this gene. [provided by RefSeq, Nov 2008] (NCBI Entrez Gene Database, 26469)
Link: http://www.ncbi.nlm.nih.gov/gene/26469
Set type: interacting protein
Association: protein-protein associations from low-throughput or high-throughput protein-protein interaction data
Measurement: association by data aggregation

Genes (284):
CAMK2B, TEC, PPM1B, HRNR, DOCK4, SOS1, GAB2, NTRK1, FER, CDK5, YWHAB, HIPK1, MAP4K2, DIAPH1, TBK1, BMP2K, PKMYT1, PRKAB2, DNM2, WIPF1, MAPK6, AP2B1, NEK9, YWHAZ, BTK,
YES1, JAK2, BRD4, CAD, PIK3AP1, GSK3A, YWHAQ, CAMKK2, GRAMD1A, NEK11, GSK3B, IRS1, PECAM1, DDR1, MARK2, PKN1, SH3PXD2A, SHC1, FGFR1, SRC, ANXA2, CAMK2G, TNK2, PRKDC, DNM3,
PTK2B, CLK1, GAK, MYCBP, SLC25A13, TNFRSF14, TTYH2, MPIG6B, PDPK1, WIPF2, LIMK1, EIF2AK4, HUNK, KIRREL1, PIK3R1, ADAM28, MARK1, EPS15L1, DOK1, TESK2, MAP3K4, EPHB1, TAB1, PTPRJ, ACTN4,
TAOK3, GAPVD1, SIK2, SPEG, EPHB2, CTTN, PIK3CA, PAK4, INPP5D, CD2AP, MAP2K2, RPS6KA1, NQO2, CSNK1G3, RIPK2, ALDOA, ATAD3B, ANAPC5, PRKCA, FRYL, RADIL, FAU, AURKA, ASAP1, ERBB2,
PSTPIP2, RPS6KA2, CDK9, MARK3, PIK3R2, ODR4, EIF2AK1, TMX1, GIT1, PRKCQ, KIT, ADCK1, ATP5F1B, CSRP1, MARK4, HGS, TGFBR1, PDE4A, SLK, SIK3, AURKB, SRRM2, SNX18, AFF4, HNF4A,
CAMK2D, TMEM94, IRS2, WASL, SIRPA, ARHGAP20, ACVR1, ADK, VAV3, ACTB, SLC25A6, SH2D1B, ERRFI1, ARAP1, MAP3K11, SACK1A, ASAP2, NISCH, ACVR2B, JAK1, YWHAE, FYN, PPP5C, AP2A1, SLAIN2,
GAREM1, EGFR, NCKAP1, TGFB1I1, LIMK2, SOS2, CDK7, BCR, KHDRBS1, SH2D5, ALPK3, TYK2, PSTPIP1, BRAF, PRKCD, ABL2, PIK3C2B, WDR6, RPS6KA3, NLK, G3BP1, PRKD2, PLK4, MAPK3, TUBA1B,
PPP1CC, INPPL1, YWHAG, CSNK1E, ACVR1B, MAP4K3, CCNH, PPP1CA, CSNK2A2, ULK3, CDK1, SYNJ1, ACOX3, CDK2, MAPK14, ANAPC7, SH3PXD2B, ATP5F1C, PRKCB, RBBP6, IRS4, MELK, DOCK5, PTPN11, IGF2BP1,
CBL, TNK1, MAP3K3, DYRK1A, AGER, DOK2, TNIK, NCK2, ARHGAP12, YWHAH, CSNK1A1, MAPK1, MNAT1, GAB1, SPINDOC, CBLB, ABL1, BRD3, HACD3, EPHB4, CSK, SLC25A5, ANP32A, DCK, PTK2,
PRKAB1, PTPN12, LSM14A, GRB2, WIPF3, SEC16A, STK16, CSNK2A1, GFPT1, TTN, MLLT1, SYK, MAP3K2, EIF3J, LYN, DNM1, WEE1, COQ8A, ATF2, CSNK2B, FGD6, SSB, AP2M1, CASS4, PKN3,
HCK, TAOK1, PDHA1, PIP4K2C, ARAF, TBKBP1, TANK, BMPR1A, FRS2, PLCG1, MAP4K5, WDR44, PRKAA1, CD84, CDK12, ELMO2, C2CD5, ARHGAP5, WDR77, PIK3CB, ATP5F1A, HSP90AB1, PIK3R3, MAPK9, AZI2,
TSG101, CSNK1D, AAK1, DAPP1, DCTPP1, CDK13, HNRNPU, STAMBP, GAREM2
